CSRNP2 (cysteine and serine rich nuclear protein 2)
Homo sapiens, ChEA3 tissue library, osteoblast

Content: genes co-expressed with the factor in samples of this tissue

Co-expressed genes (300):
SS18L1, AMMECR1L, PCGF3, ANKRD52, MBD1, MORC2, GPAT4, CDC42SE1, ENTPD4, MTF1, NARS1, NCKAP5L, ZFP69B, WAC, ZNF134, SETD5, XXYLT1, PHAF1, IPO13, ELP1, PDPK1, PPP2R5B, DAGLA, KLC1, SLC39A6,
MCM3AP, CDC42BPB, IL18BP, NDEL1, RNF6, TMEM131, GARS1, MICAL3, ZNF202, VCPKMT, GCC1, SEC24B, FKBP15, ZNF146, CDC16, RNF216P1, SEC16A, RUSC2, IFFO2, MAP4K5, POFUT2, PIAS3, VPS26B, PRKAB2, CCNT2,
CCDC47, RPN2, UBN1, DVL3, INTS6L, GON4L, OXSR1, MATCAP1, ZSCAN9, P3H1, COL5A1, SLC7A6, CAMTA2, ZNF827, NOMO1, GPR107, CSGALNACT2, CYP2R1, KIAA0753, TAOK2, ZNF419, CHST15, CAPN2, RASA1, GNB3,
RNF215, N4BP1, TASOR2, PAFAH2, RNF216, NAV1, ATP13A2, SYVN1, BICD2, JRKL, ADCY10P1, PIGG, CAPRIN2, ZNF418, FAM168B, MUM1, PGM3, UBE2Q1, PLXNA3, FUBP3, ATXN1L, TM9SF3, BICD1, ADCY6, ACVR1,
CDK3, OTUD3, KMT5A, CDKN2B, DOCK6, SLC3A2, NRBP2, RNF111, AMMECR1, GCNA, PXDN, MAN1B1, RBAK, NFYA, INPPL1, MARK3, PLAC8L1, ZDHHC5, WIZ, KLHDC10, CEP170B, YWHAG, NDST1, PITPNM2, TMEM181,
ADAMTS14, GTPBP2, OTUD4, MPP3, AADAT, ZNF700, SLC31A1, NOMO2, TBC1D20, ESYT1, CBL, ZNF45, SCARB2, ATRN, ZNF547, TRAPPC14, POMT1, CHST3, MSL1, CHPF2, SRPRA, VPS37A, HNRNPA1P59, PPP1R15B, ITGAV,
SS18, HERPUD1, ZNF597, WDR26, SGPL1, ZNF625-ZNF20, EP300, TTC13, GPATCH8, ZNF550, GGNBP2, ZNF773, BMP1, MPRIP, HIPK1, C2CD2L, WWC2, BTAF1, PRDM2, ZBED4, AFF4, ICE1, FAM156A, AC063976.7, KLHL18,
GFPT1, MOGS, ZNF30, QRICH2, FN1, CEP104, SEC24D, ZNF248, PLEKHA8, ANKRD11, TET3, ZNF671, SPARC, BCL9, FAM219B, TOR1B, SMARCD3, CHMP7, TRAPPC10, SLC39A7, ZNF263, CRIPAK, MEX3C, ANKH, PLEKHG2,
ZNF112, DGKQ, ADO, GRSF1, GPBP1L1, EXD2, SETD2, PLXNB3, DDTL, SEC61A1, RP11-274B21.4, PFN1P6, ZNF18, SLC37A3, ZNF189, UBP1, EXTL2, CLDN12, FHIP1B, FBXO42, ZBTB40, CLTCL1, FAN1, ARHGEF2, ZNF251,
ANKRD17, TNRC6A, SPEN, JKAMP, ZNF778, CACNB1, PHTF2, ADAMTS7, USP36, AC011290.5, NCOA6, SSH1, ZFHX2, SUN1, RCN1, CYB561D1, GOLGA8B, CDK8, UBE2Z, ZNF384, ZMIZ2, FKBP10, IGLV5-52, ZNF211, PTPN21,
UBE3C, TGOLN2, ZNF594, UTP14C, TUSC3, IPPK, PDCD6IP, STRIP1, RBBP6, CBLL1, LHX4, MARCHF6, FAM234A, EDEM3, NEMF, TMEM184B, SLC9A1, PTP4A1, PHF8, ITGA11, PRSS53, MEF2A, TMEM267, NPIPA1, MYSM1,
ZSCAN32, RNF146, TAX1BP1, GABBR1, SRPK2, RRBP1, KIF5B, ZNF275, MARS1, ZNF354A, ASNS, KMT5B, DMTF1, NCDN, TNPO2, SNPH, UBA5, CAMSAP1, PCED1B, MTDH, ZNF318, POSTN, TBC1D3B, ZNF607, AC068279.3
